Disease: High Hyperopia
Species: Rattus norvegicus
Database: Rat Genome Database disease ontology annotations
Identifier: DOID:9002594
Parent terms: is a Hereditary Eye Diseases; is a hyperopia
Child terms with annotated genes: Nanophthalmos 1 (1)
Evidence codes: ISO sequence orthology

Genes annotated directly (5):
- Diaph1 (diaphanous-related formin 1): ISO from ClinVar PMID:28492532
- Mfrp (membrane frizzled-related protein): ISO PMID:26583794
- Ehmt1 (euchromatic histone lysine methyltransferase 1): ISO from ClinVar PMID:25741868
- Kmt2e (lysine methyltransferase 2E): ISO from ClinVar PMID:25741868
- Echs1 (enoyl-CoA hydratase, short chain 1): ISO from ClinVar PMID:25741868

Further genes annotated to more specific terms (1):
- Myrf (myelin regulatory factor)
